Organism: Homo sapiens
Source: PANTHER Pathway, Enrichment Map gene sets

Genes (9):
ALDOA ALDOB ALDOC GALE GALT HK1 HK2 HKDC1 KHK

Pathway: Fructose galactose metabolism
Identifier: P02744
